Gene list: ligament
Species: Homo sapiens
Database: Harmonizome dataset GeneRIF Biological Term Annotations
Set type: biological term
Association: gene-biological term associations from literature-supported statements describing functions of genes
Measurement: association by literature curation

Genes (132):
- SPP1 (secreted phosphoprotein 1)
- CCL20 (C-C motif chemokine ligand 20)
- CHRNA7 (cholinergic receptor nicotinic alpha 7 subunit)
- TNF (tumor necrosis factor)
- ESRRA (estrogen related receptor alpha)
- COL17A1 (collagen type XVII alpha 1 chain)
- PTCH1 (patched 1)
- P2RX7 (purinergic receptor P2X 7)
- MEPE (matrix extracellular phosphoglycoprotein)
- TWIST1 (twist family bHLH transcription factor 1)
- CEMP1 (cementum protein 1)
- IL17A (interleukin 17A)
- MKX (mohawk homeobox)
- BMP7 (bone morphogenetic protein 7)
- CKBE (creatine kinase, ectopic expression)
- DLX5 (distal-less homeobox 5)
- ITGB1 (integrin subunit beta 1)
- RXFP1 (relaxin family peptide receptor 1)
- PRELP (proline and arginine rich end leucine rich repeat protein)
- POU5F1 (POU class 5 homeobox 1)
- INHBA (inhibin subunit beta A)
- CRP (C-reactive protein)
- IL10 (interleukin 10)
- IFNG (interferon gamma)
- BMP5 (bone morphogenetic protein 5)
- MIR146A (microRNA 146a)
- FGF7 (fibroblast growth factor 7)
- SHH (sonic hedgehog signaling molecule)
- TIMP2 (TIMP metallopeptidase inhibitor 2)
- JUN (Jun proto-oncogene, AP-1 transcription factor subunit)
- HMGB1 (high mobility group box 1)
- NOD2 (nucleotide binding oligomerization domain containing 2)
- MMP2 (matrix metallopeptidase 2)
- IL23A (interleukin 23 subunit alpha)
- TGFBI (transforming growth factor beta induced)
- GSK3B (glycogen synthase kinase 3 beta)
- ESR2 (estrogen receptor 2)
- VDR (vitamin D receptor)
- TGFBR2 (transforming growth factor beta receptor 2)
- COL1A1 (collagen type I alpha 1 chain)
- IL6 (interleukin 6)
- IHH (Indian hedgehog signaling molecule)
- IL17RA (interleukin 17 receptor A)
- SP7 (Sp7 transcription factor)
- BMP2 (bone morphogenetic protein 2)
- SOST (sclerostin)
- ASPN (asporin)
- ENPP1 (ectonucleotide pyrophosphatase/phosphodiesterase 1)
- CXCL8 (C-X-C motif chemokine ligand 8)
- JAG1 (jagged canonical Notch ligand 1)
- STAT3 (signal transducer and activator of transcription 3)
- HGF (hepatocyte growth factor)
- NANOG (Nanog homeobox)
- XIAP (X-linked inhibitor of apoptosis)
- MAPK9 (mitogen-activated protein kinase 9)
- SRA1 (steroid receptor RNA activator 1)
- LEP (leptin)
- ITGA11 (integrin subunit alpha 11)
- RHOA (ras homolog family member A)
- UNC50 (unc-50 inner nuclear membrane RNA binding protein)
- CDKN1A (cyclin dependent kinase inhibitor 1A)
- NEWENTRY
- IGF2 (insulin like growth factor 2)
- ALPL (alkaline phosphatase, biomineralization associated)
- COL5A1 (collagen type V alpha 1 chain)
- VKORC1 (vitamin K epoxide reductase complex subunit 1)
- PGR (progesterone receptor)
- ESR1 (estrogen receptor 1)
- COL12A1 (collagen type XII alpha 1 chain)
- LOXL1 (lysyl oxidase like 1)
- COL2A1 (collagen type II alpha 1 chain)
- CTSL (cathepsin L)
- TRPA1 (transient receptor potential cation channel subfamily A member 1)
- MAPK3 (mitogen-activated protein kinase 3)
- NFKB1 (nuclear factor kappa B subunit 1)
- CXCL12 (C-X-C motif chemokine ligand 12)
- FN1 (fibronectin 1)
- NTF4 (neurotrophin 4)
- MAPK1 (mitogen-activated protein kinase 1)
- CTNNB1 (catenin beta 1)
- PDLIM7 (PDZ and LIM domain 7)
- NAMPT (nicotinamide phosphoribosyltransferase)
- FZD9 (frizzled class receptor 9)
- FUT4 (fucosyltransferase 4)
- TNFRSF11B (TNF receptor superfamily member 11b)
- FGF2 (fibroblast growth factor 2)
- FSTL1 (follistatin like 1)
- ADAM28 (ADAM metallopeptidase domain 28)
- VEGFA (vascular endothelial growth factor A)
- EIF2AK3 (eukaryotic translation initiation factor 2 alpha kinase 3)
- IL1B (interleukin 1 beta)
- TNFSF11 (TNF superfamily member 11)
- RLN2 (relaxin 2)
- SCX (scleraxis bHLH transcription factor)
- MAPK8 (mitogen-activated protein kinase 8)
- COL6A1 (collagen type VI alpha 1 chain)
- PTK2 (protein tyrosine kinase 2)
- NELL1 (neural EGFL like 1)
- BID (BH3 interacting domain death agonist)
- SIRT1 (sirtuin 1)
- P2RY1 (purinergic receptor P2Y1)
- GJA1 (gap junction protein alpha 1)
- TGFB1 (transforming growth factor beta 1)
- NOD1 (nucleotide binding oligomerization domain containing 1)
- IGFBP6 (insulin like growth factor binding protein 6)
- MSX2 (msh homeobox 2)
- CLCNKB (chloride voltage-gated channel Kb)
- FGFR2 (fibroblast growth factor receptor 2)
- KDR (kinase insert domain receptor)
- IL15RA (interleukin 15 receptor subunit alpha)
- MAPK14 (mitogen-activated protein kinase 14)
- HIF1A (hypoxia inducible factor 1 subunit alpha)
- PIN1 (peptidylprolyl cis/trans isomerase, NIMA-interacting 1)
- CTSB (cathepsin B)
- BDNF (brain derived neurotrophic factor)
- TIMP1 (TIMP metallopeptidase inhibitor 1)
- PTHLH (parathyroid hormone like hormone)
- TTR (transthyretin)
- STAB2 (stabilin 2)
- RUNX2 (RUNX family transcription factor 2)
- IL22 (interleukin 22)
- MMP1 (matrix metallopeptidase 1)
- PRG4 (proteoglycan 4)
- BMP4 (bone morphogenetic protein 4)
- SLURP1 (secreted LY6/PLAUR domain containing 1)
- CCL2 (C-C motif chemokine ligand 2)
- RGS2 (regulator of G protein signaling 2)
- DSPP (dentin sialophosphoprotein)
- BMP6 (bone morphogenetic protein 6)
- AKT1 (AKT serine/threonine kinase 1)
- MMP13 (matrix metallopeptidase 13)
- SPARC (secreted protein acidic and cysteine rich)
